Organism: Mus musculus
Source: miEAA, miRPathDB KEGG mature

microRNAs (28):
mmu-miR-1194, mmu-miR-122-5p, mmu-miR-1224-5p, mmu-miR-126a-5p, mmu-miR-148a-3p, mmu-miR-148b-3p, mmu-miR-152-3p, mmu-miR-181b-5p, mmu-miR-181c-5p, mmu-miR-181d-5p, mmu-miR-1960, mmu-miR-291a-3p, mmu-miR-294-3p, mmu-miR-295-3p, mmu-miR-302a-3p, mmu-miR-302b-3p, mmu-miR-302d-3p, mmu-miR-3058-5p, mmu-miR-3077-3p, mmu-miR-3106-5p, mmu-miR-3471, mmu-miR-3475-3p, mmu-miR-378a-3p, mmu-miR-493-3p, mmu-miR-509-5p,
mmu-miR-5114, mmu-miR-5133, mmu-miR-712-5p

microRNA set: Epstein-Barr virus infection
